Gene set: 17488685-SuppTable1
Species: Homo sapiens
Database: Harmonizome dataset GeneSigDB Published Gene Signatures
Study: PMID:17488685
Link: http://genesigdb.org/genesigdb/signaturedetail.jsp?signatureId=17488685-SuppTable1
Set type: PubMedID
Association: gene-PubMedID associations by PubMedID of publication reporting gene signature
Measurement: association by data aggregation

Genes (101):
PTOV1, NAE1, ATRX, REV3L, ITPR3, ACSL1, SPON1, PIK3R4, AHNAK, LGALS1, SH3BP5, DNMT1, ARHGEF7, EED, NFIL3, FHL1, RASGRP1, CLEC2B, GINS1, ABCA2, ZWINT, STK17B, CSTF2, KLF6, ARPC3,
FUS, NPTN, H2AC19, FLNA, H2AC6, JUNB, GATA1, PTGER4, LSM7, PALM2AKAP2, FNBP4, MINPP1, DESI2, SNORA48, SOCS2, DEK, NUP58, PHF8, CEP135, TSC22D3, RASA1, SPRY2, ATXN2, TIPARP, TRIM33,
MAF, RBPJ, CLASP2, SACM1L, PPWD1, RFC4, DMXL2, SLC11A2, MELK, HABP2, MAPK9, DICER1, TUBGCP3, ACTL6A, BLTP1, H1-2, CDC7, ZMYM2, USP33, DNTT, MT2A, SUGP2, NOTCH3, CDK11A, PTPRE,
CAMK2G, DUSP10, RIF1, NPTX2, NFATC3, BCL11A, TMEM41B, NDUFV2, H1-0, ANXA1, CPOX, GAPVD1, MCL1, ARHGDIB, JUN, TRRAP, LDLR, NR2C1, ID1, IFITM3, NCF4, EZH2, STIL, TMSB10, TES,
TOPBP1
